Set: PMC6497964 F8
Species: Homo sapiens
Database: Enrichr library PFOCR Pathways 2023
Study: PMC6497964
Set type: genes read from a pathway figure of a published paper
Resource: https://pfocr.wikipathways.org/

Genes (9):
- AR (androgen receptor)
- EFNB1 (ephrin B1)
- EGR1 (early growth response 1)
- ELK1 (ETS transcription factor ELK1)
- EPHB6 (EPH receptor B6)
- JUN (Jun proto-oncogene, AP-1 transcription factor subunit)
- TF (transferrin)
- TH (tyrosine hydroxylase)
- TRF
